NONHSAG020954
Homo sapiens, miEAA, NPInter mature

microRNAs (4):
hsa-miR-190a-5p, hsa-miR-520f-3p, hsa-miR-190b-5p, hsa-miR-455-3p
